# FOXJ3 (forkhead box J3)

Organism: Homo sapiens
Source: ChEA3 tissue library, liver
Content: genes co-expressed with the factor in samples of this tissue

Co-expressed genes (300):
MYSM1, RALGAPB, NR2C2, TUT4, SLC25A36, SETD5, YTHDC1, SPAG9, SIPA1L1, OCRL, BRD2, AP1G1, FAF2, ZBTB40, BTAF1, DYNC1LI2, TNKS2, MEX3C, PPP4R1L, FBXO11, NPEPPS, SECISBP2L, PAPOLA, SCAF8, ZNF532,
WAC, ESYT2, PPP2R3A, SERTAD2, PPP4R3A, KDM5C, CCDC93, RYK, TASOR2, RABGAP1, ANKIB1, DPY19L3, OGA, LEMD3, ZNF160, ATP2A2, GSK3B, POLI, DDX42, KDM5B, USP53, RCOR1, FNBP4, SOS1, AFDN,
ZC3H7A, PRRC1, ACIN1, COL4A5, ZNF841, CAND1, SP3, SEC31A, OXSR1, MARCHF6, AHCTF1, ENTPD4, ASXL1, BAZ2A, MIER3, GPR107, NRDC, HP1BP3, GBF1, UBXN7, DDX17, MANBA, NSD3, ZKSCAN8, RAB3GAP1,
TNKS, RBM5, KDM3A, NCBP3, COL4A6, WSB1, PHKA1, FNBP1L, EMSY, SUCO, SIN3A, POLR2B, NT5C2, CANX, PRPF39, AKAP10, ADAM17, EDA2R, AKAP11, IGSF3, TMEM131, PTBP3, FAR1, JADE3, KDM3B,
HOOK3, RGPD6, PIP5K1A, FRS2, WDR11, PRDM10, CAPRIN2, SF3B1, NCKAP1, OTUD3, TEP1, THRAP3, FLRT3, TTC3, DYRK1A, RLF, NFYA, STK39, ZNF558, GJA1, PLXNA3, SCMH1, CCDC6, USP25, ZNF217,
ADAM10, DMTF1, LATS1, DHX15, FEM1B, ZNF614, SMARCA1, UBP1, PCYT1A, IREB2, SETD2, PTAR1, ZNF304, MFN1, ATXN1L, APAF1, OTX2, KDM6A, ARFGEF1, ARHGAP21, RELCH, STT3B, ZNF432, PKN2, QRICH1,
NPHP3, NKTR, CHD2, PTPRM, MYO9A, CHD8, VN1R81P, CCNT1, TEAD1, BCORL1, SP1, FXR1, YEATS2, SLC9A6, ZSCAN12P1, PIK3C2A, MALT1, KANSL1, MAST2, TBC1D3K, SLC1A3, DOCK1, MED13L, CAPN7, CDKL5,
AFF4, DMXL1, CSRNP2, CCNJ, RNF111, GOLGA8A, PLEKHA8, KDM2A, ZFP28, SLC7A6, CDC42BPG, FOSL2, NF1, GANAB, SETX, IGF2BP2, XPR1, PLEKHH1, PJA2, SCAF11, VPS39, MORF4L2, ZNF827, CASD1, HSPA5,
EIF4G2, ANKRD17, ZNF592, PHF13, RP11-488L18.4, HSP90B1, ZNF609, WDR26, RAB5B, CHD3, ZBTB4, PRSS46P, HIPK1, DDB1, CMTM4, NHS, ATP2B1, ANKLE2, RC3H2, G3BP2, GNAS, RBM39, WDFY3, ZDHHC17, INPPL1,
KHNYN, CCDC186, WWC3, YWHAG, DNAJC10, POFUT2, ITGAV, PIKFYVE, AHCYL1, CNOT1, CCNG2, PRR14L, SMARCA5, PARP6, PSEN1, CTNND1, NPC1, SPIRE1, HNRNPDL, MNMIP1, PDS5A, SEC24C, ZNF607, TTC17, USP47,
RAD23B, ALOX15B, ESRP1, ANKRD13A, TSC1, STX16, ARCN1, F11R, UBE2Q2, USP12, TCERG1, MED23, ECPAS, TCAF1, TAS2R6P, HNRNPH3, ZNF761, TNFRSF10B, ZNF204P, ZNF621, FGD6, GXYLT1, PGM3, PTPN21, SPTLC2,
SYNJ1, DSC2, SCARB2, SPINT1, NAA25, RIMKLB, TP53BP1, HERC4, GPATCH8, ZFC3H1, PGF, ANKRD50, ZSCAN29, MAN2A1, AC013268.3, COPB2, MOSPD1, RBPJ, CCDC14, SPIN1, CDK13, LNPEP, RBAK, ZNF329, VEZT
